GO term: regulation of DNA-templated transcription
Species: Candida dubliniensis CD36
Database: Gene Ontology annotations
Description: Any process that modulates the frequency, rate or extent of cellular DNA-templated transcription.
Identifier: GO:0006355
Synonyms: regulation of cellular transcription, DNA-dependent; regulation of transcription, DNA-dependent; regulation of transcription, DNA-templated
Parent terms: is a regulation of gene expression; is a regulation of RNA biosynthetic process
Regulates: regulates DNA-templated transcription
Child terms with annotated genes: regulation of transcription by RNA polymerase II (66); regulation of mating-type specific transcription, DNA-templated (1); regulation of DNA-templated transcription elongation (3); negative regulation of DNA-templated transcription (17); positive regulation of DNA-templated transcription (26); regulation of DNA-templated transcription initiation (3)
Aspect: biological process
Evidence codes: IEA electronic annotation

Genes annotated directly: acts upstream of or within, IEA (152):
LYS143, SEF2, ADAEC, GLN3, MAC1, ZCF10, PUT3, ARG81, ZCF16, SEF1, TEA1, ZCF20, CD36_81500, MRR2, ARG83, ZCF23, CD36_03250, HAP43, ZCF18, HAL9, TAF14, HAP31, ZCF11, ZCF9, LYS142,
ZCF31, ZCF32, ZCF39, FCR3, CAP1, CD36_29580, ZCF30, CTA4, ZFU2, CD36_11000, FCR1, GZF3, NOT5, MTLALPHA2, HAP41, FKH2, WOR4, FHL1, ARO80, ZNC1, CTF1, ZCF13, MET28, WAR1, SOH1,
ZCF21, WOR2, NOT3, ROB1, CTA7, SFL1, TAC1, CTA8, ECM22, CUP2, CD36_60550, EAF7, CAP4, SKO1, ZCF25, UPC2, BRG1, ZCF27, SAS3, SUT1, CD36_23130, EAF3, HIR1, HAC1, GAT1,
SKN7, ZCF2, UGA33, ZCF5, REP1, ZCF8, CD36_40450, CZF1, TEC1, ZCF19, ASH1, CD36_17070, LYS144, HAP42, RCA1, STB5, GCN4, MET4, ZCF15, GAL4, SFL2, LEU3, LYS14, MED15, ZCF22,
CWT1, ESA1, SAS2, CD36_52560, CD36_28480, CD36_00270, RGT1, MTLALPHA1, POL5, RFX2, ZCF14, ZCF1, RTT109, ASG1, UGA3, RFX1, DAL81, ZCF3, UME6, YAF9, UGA32, ZCF4, HAP3, CPH1, CAT8,
CD36_61980, FGR27, ZCF24, UME7, ZCF29, AHR1, CD36_52530, PPR1, FGR17, NDT80, CD36_70130, ZCF17, CD36_23560, ZCF35, GRF10, ZCF38, ZCF26, SFU1, CD36_16700, YOX1, CUP9, SNF2, HAP2, HCM1, SIN3,
CD36_81180, SUC1

Further genes annotated to more specific terms (59):
- BUR2 (Bur2p)
- CD36_01660 (TFIIH complex kinase subunit)
- CD36_03850 (uncharacterized protein)
- CD36_06280 (TFIIH complex serine/threonine-protein kinase subunit)
- CD36_08050 (serine/threonine protein kinase)
- CD36_12360 (uncharacterized protein)
- CD36_16910 (RNA polymerase specificity factor)
- CD36_25570 (uncharacterized protein)
- CD36_42830 (putative ubiquitin-protein ligase)
- CD36_62990 (uncharacterized protein)
- CD36_82230 (cyclin-dependent serine/threonine protein kinase)
- CD36_82450 (RSC chromatin remodeling complex ATPase subunit)
- CD36_86080 (uncharacterized protein)
- CD36_86120 (mediator of RNA polymerase II transcription subunit 6)
- CD36_86140 (peroxiredoxin)
- CD36_86310 (peroxiredoxin)
- CD36_86330 (mediator of RNA polymerase II transcription subunit 6)
- CD36_86980 (uncharacterized protein)
- CDC5 (polo kinase)
- CKA1 (casein kinase 2 catalytic subunit)
- CKB2 (casein kinase 2 regulatory subunit)
- CMK2 (calmodulin-dependent protein kinase)
- CYR1 (adenylate cyclase)
- ESS1 (peptidylprolyl isomerase)
- GCN5 (histone acetyltransferase)
- GLC7 (type 1 serine/threonine-protein phosphatase catalytic subunit)
- GPA2 (guanine nucleotide-binding protein subunit alpha)
- HRK1 (putative serine/threonine protein kinase)
- HST3 (NAD-dependent histone deacetylase)
- IFH1 (Ifh1p)
- MED1 (Med1p)
- MED10 (mediator complex subunit)
- MED11 (Med11p)
- MED14 (Med14p)
- MED17 (Med17p)
- MED18 (Med18p)
- MED19 (Med19p)
- MED20 (Med20p)
- MED22 (Med22p)
- MED4 (Med4p)
- MED7 (mediator complex subunit)
- MED8 (Med8p)
- MED9 (Med9p)
- MRR1 (Mrr1p)
- NGG1 (histone acetyltransferase)
- SNF1 (AMP-activated serine/threonine-protein kinase catalytic subunit)
- SPT5 (transcription elongation factor)
- SRB8 (Srb8p)
- SRB9 (Srb9p)
- SSN3 (cyclin-dependent serine/threonine protein kinase)
- SSN8 (cyclin-dependent protein serine/threonine kinase regulator)
- SWC4 (Swc4p)
- SWI1 (Swi1p)
- SWI4 (SBF complex DNA-binding subunit)
- TFG1 (transcription factor IIF subunit)
- TLO1
- TLO2
- TPK2 (cAMP-dependent protein kinase catalytic subunit)
- TRA1 (histone acetyltransferase)
